Organism: Homo sapiens
Source: Harmonizome dataset Pathway Commons Protein-Protein Interactions
Set type: interacting protein
Association: protein-protein associations from low-throughput or high-throughput protein-protein interaction data
Measurement: association by data aggregation

Genes (4):
P2RX7, CASP3, CASP7, UBC

Gene list: PANX1
pannexin 1. The protein encoded by this gene belongs to the innexin family. Innexin family members are the structural components of gap junctions. This protein and pannexin 2 are abundantly expressed in central nerve system (CNS) and are coexpressed in various neuronal populations. Studies in Xenopus oocytes suggest that this protein alone and in combination with pannexin 2 may form cell type-specific gap junctions with distinct properties. [provided by RefSeq, Jul 2008] (NCBI Entrez Gene Database, 24145)
Link: http://www.ncbi.nlm.nih.gov/gene/24145
